Gene set: DIFFUSE CUTANEOUS SYSTEMIC SCLEROSIS
Species: Homo sapiens
Database: Enrichr library GWAS Catalog 2025
Set type: genes mapped to variants associated with a trait
Resource: https://www.ebi.ac.uk/gwas

Genes (9):
ATP5MF, CPSF4, DDX6, IL34, IRF5, MTSS2, TNPO3, TREH, VAC14
